Phenotype: normal replication fork arrest at RTS1 barrier
Species: Schizosaccharomyces pombe
Database: PomBase single-locus phenotype annotations
Description: A cellular process phenotype observed in the vegetative growth phase of the life cycle in which replication fork arrest at the RTS1 barrier is normal (i.e. indistinguishable from wild type). Note that the RTS1 barrier usually occurs in the mating type locus, but might be assayed at ectopic loci to maximise the distance that a restarted fork travels.
Identifier: FYPO:0005353
Synonyms: normal replication fork arrest at mating-type locus during vegetative growth
Parent terms: is a normal replication fork arrest

Genes whose perturbation gives this phenotype (3):
- cbp1 (ARS-binding protein Cbp1): cbp1delta (deletion, gel electrophoresis) PMID:29610759
- rtf1 (RNA polymerase I termination factor Rtf1): rtf1deltaint (partial_nucleotide_deletion, Not assayed or wild type, Other) PMID:37615341
- srs2 (UvrD subfamily ATP-dependent DNA helicase): srs2delta (deletion, gel electrophoresis) PMID:19416828
